Organism: Xenopus tropicalis
Source: Gene Ontology annotations
Aspect: molecular function
Evidence codes: IBA biological aspect of ancestor

Genes annotated directly (2):
- il11ra (interleukin 11 receptor subunit alpha): enables, IBA
- cntfr (ciliary neurotrophic factor receptor): enables, IBA

GO term: interleukin-11 binding
Binding to interleukin-11.
Identifier: GO:0019970
Synonyms: IL-11 binding
Parent terms: is a growth factor binding; is a cytokine binding
